GO term: mitochondrial mRNA modification
Species: Arabidopsis thaliana
Database: Gene Ontology annotations
Description: The covalent alteration within the mitochondrion of one or more nucleotides within an mRNA to produce an mRNA molecule with a sequence that differs from that coded genetically.
Identifier: GO:0080156
Parent terms: is a mRNA modification; is a mitochondrial RNA modification
Aspect: biological process
Evidence codes: IBA biological aspect of ancestor; IMP mutant phenotype; IPI physical interaction

Genes annotated directly (26):
- AT2G46050 (Pentatricopeptide repeat (PPR-like) superfamily protein): acts upstream of or within, IMP PMID:29216369
- OTP87 (pentatricopeptide (PPR) repeat-containing protein): acts upstream of or within, IMP PMID:21504904
- AT4G11690 (Pentatricopeptide repeat (PPR-like) superfamily protein): acts upstream of or within, IMP PMID:25522358
- AT5G54580 (RNA-binding (RRM/RBD/RNP motifs) family protein): acts upstream of or within, IMP PMID:25800738 | involved in, IBA
- SLG1 (Tetratricopeptide repeat (TPR)-like superfamily protein): acts upstream of or within, IMP PMID:22248025
- RPF1 (RNA processing FACTOR): acts upstream of or within, IMP PMID:21251101
- AT1G15480 (Tetratricopeptide repeat (TPR)-like superfamily protein): acts upstream of or within, IMP PMID:31219634 | involved in, IBA
- AT1G72530 (plastid developmental protein DAG): involved in, IMP PMID:23818871; IBA
- MEF22 (mitochondrial editing factor 22): acts upstream of or within, IMP PMID:20566637 | involved in, IBA
- MEF21 (mitochondrial editing factor 21): acts upstream of or within, IMP PMID:20566637 | involved in, IBA
- RIP1 (cobalt ion binding protein): acts upstream of or within, IMP PMID:22566615 | involved in, IBA
- MEF18 (mitochondrial editing factor 18): acts upstream of or within, IMP PMID:20566637 | involved in, IBA
- AT1G06710 (Tetratricopeptide repeat (TPR)-like superfamily protein): acts upstream of or within, IPI with nad4 PMID:23658225
- MEF3 (Pentatricopeptide repeat (PPR) superfamily protein): acts upstream of or within, IMP PMID:22186180 | involved in, IBA
- MORF6 (plastid developmental protein DAG): involved in, IMP PMID:22411807; IBA
- MEF20 (mitochondrial editing factor 20): acts upstream of or within, IMP PMID:20566637 | involved in, IBA
- MORF3 (plastid developmental protein DAG): involved in, IMP PMID:22411807; IBA
- MEF29 (Pentatricopeptide repeat (PPR) superfamily protein): acts upstream of or within, IMP PMID:22319053
- AT3G22150 (Tetratricopeptide repeat (TPR)-like superfamily protein): acts upstream of or within, IMP PMID:25585673
- AT3G02330 (Pentatricopeptide repeat (PPR) superfamily protein): acts upstream of or within, IMP PMID:26048647 | involved in, IBA
- GR-RBP3 (glycine-rich RNA-binding protein 3): acts upstream of or within, IMP PMID:25800738 | involved in, IBA
- SLO2 (Pentatricopeptide repeat (PPR) superfamily protein): acts upstream of or within, IMP PMID:22540321
- AT1G32580 (plastid developmental protein DAG): involved in, IMP PMID:23818871; IBA
- MEF19 (mitochondrial editing factor 19): acts upstream of or within, IMP PMID:20566637 | involved in, IBA
- GR-RBP5 (glycine-rich RNA-binding protein 5): acts upstream of or within, IMP PMID:26578708 | involved in, IBA
- MORF4 (high molecular weight subunit-like glutenin): involved in, IMP PMID:22411807; IBA

Genes annotated directly: involved in, IBA (21):
AT1G34160, REME1, AT3G20930, AT3G11350, AT2G20710, AT1G02370, MORF2, MORF1, AT1G28020, PPR596, AT1G28000, AT1G02150, AT5G27460, AT3G11380, AT3G15590, AT1G07590, AT4G21705, AT5G09450, AT4G02820, AT4G01990, AT1G60770

Shown not to apply (1):
- MORF9 (plastid developmental protein DAG): involved in, IBA
